microRNA set: skeletal muscle fiber development (GO:0048741)
Species: Homo sapiens
Database: miEAA, GO Annotations indirect mature

microRNAs (484):
hsa-let-7a-5p hsa-let-7b-5p hsa-let-7c-5p hsa-let-7d-5p hsa-let-7e-5p hsa-let-7f-5p hsa-let-7g-5p hsa-let-7i-5p hsa-miR-1-3p hsa-miR-106b-5p hsa-miR-10b-5p hsa-miR-1178-3p hsa-miR-1184 hsa-miR-1205 hsa-miR-1207-5p hsa-miR-1227-5p hsa-miR-1228-5p hsa-miR-1233-5p hsa-miR-1245b-3p hsa-miR-1252-3p hsa-miR-125a-3p hsa-miR-125a-5p hsa-miR-125b-5p hsa-miR-1260b hsa-miR-127-3p
hsa-miR-128-1-5p hsa-miR-128-2-5p hsa-miR-129-5p hsa-miR-1296-3p hsa-miR-1301-5p hsa-miR-1303 hsa-miR-130b-5p hsa-miR-136-5p hsa-miR-140-3p hsa-miR-142-5p hsa-miR-145-5p hsa-miR-146a-3p hsa-miR-1470 hsa-miR-149-5p hsa-miR-155-5p hsa-miR-1587 hsa-miR-15a-5p hsa-miR-15b-5p hsa-miR-16-5p hsa-miR-17-3p hsa-miR-17-5p hsa-miR-181a-2-3p hsa-miR-181a-5p hsa-miR-181b-2-3p hsa-miR-181b-3p
hsa-miR-185-3p hsa-miR-185-5p hsa-miR-186-5p hsa-miR-1908-5p hsa-miR-1909-3p hsa-miR-1915-3p hsa-miR-192-3p hsa-miR-193a-3p hsa-miR-193b-3p hsa-miR-193b-5p hsa-miR-194-3p hsa-miR-195-5p hsa-miR-196a-5p hsa-miR-197-3p hsa-miR-1976 hsa-miR-199a-3p hsa-miR-202-3p hsa-miR-203a-3p hsa-miR-203b-3p hsa-miR-204-5p hsa-miR-20a-3p hsa-miR-20a-5p hsa-miR-20b-5p hsa-miR-210-3p hsa-miR-211-5p
hsa-miR-2110 hsa-miR-2113 hsa-miR-2115-5p hsa-miR-2117 hsa-miR-212-5p hsa-miR-218-5p hsa-miR-221-3p hsa-miR-223-5p hsa-miR-23a-5p hsa-miR-23b-5p hsa-miR-2467-3p hsa-miR-25-5p hsa-miR-26b-5p hsa-miR-297 hsa-miR-29a-5p hsa-miR-301a-5p hsa-miR-301b-5p hsa-miR-30a-5p hsa-miR-30b-5p hsa-miR-30c-5p hsa-miR-30d-5p hsa-miR-30e-5p hsa-miR-3119 hsa-miR-3124-3p hsa-miR-3133
hsa-miR-3135a hsa-miR-3136-5p hsa-miR-3138 hsa-miR-3140-3p hsa-miR-3147 hsa-miR-3148 hsa-miR-3151-5p hsa-miR-3154 hsa-miR-3155a hsa-miR-3155b hsa-miR-3156-3p hsa-miR-3158-5p hsa-miR-3170 hsa-miR-3180 hsa-miR-3180-3p hsa-miR-3180-5p hsa-miR-3183 hsa-miR-3186-3p hsa-miR-3187-3p hsa-miR-3189-3p hsa-miR-3189-5p hsa-miR-3196 hsa-miR-3199 hsa-miR-324-3p hsa-miR-331-3p
hsa-miR-335-5p hsa-miR-33a-5p hsa-miR-33b-5p hsa-miR-340-5p hsa-miR-342-3p hsa-miR-342-5p hsa-miR-345-3p hsa-miR-34a-5p hsa-miR-34c-5p hsa-miR-3606-3p hsa-miR-3613-3p hsa-miR-3616-3p hsa-miR-362-5p hsa-miR-3620-5p hsa-miR-365a-5p hsa-miR-365b-5p hsa-miR-3662 hsa-miR-3667-3p hsa-miR-3670 hsa-miR-3678-3p hsa-miR-3680-3p hsa-miR-3689d hsa-miR-369-3p hsa-miR-3714 hsa-miR-371a-5p
hsa-miR-371b-5p hsa-miR-372-5p hsa-miR-373-5p hsa-miR-374a-5p hsa-miR-374b-3p hsa-miR-374c-5p hsa-miR-377-3p hsa-miR-383-3p hsa-miR-384 hsa-miR-3920 hsa-miR-3921 hsa-miR-3940-5p hsa-miR-3942-3p hsa-miR-3973 hsa-miR-3976 hsa-miR-411-5p hsa-miR-412-3p hsa-miR-423-3p hsa-miR-423-5p hsa-miR-424-5p hsa-miR-4255 hsa-miR-4260 hsa-miR-4265 hsa-miR-4268 hsa-miR-4269
hsa-miR-4270 hsa-miR-4271 hsa-miR-4273 hsa-miR-4277 hsa-miR-4279 hsa-miR-4282 hsa-miR-4283 hsa-miR-4293 hsa-miR-4296 hsa-miR-4301 hsa-miR-4306 hsa-miR-4311 hsa-miR-4319 hsa-miR-4322 hsa-miR-433-5p hsa-miR-4420 hsa-miR-4425 hsa-miR-4433b-3p hsa-miR-4435 hsa-miR-4439 hsa-miR-4441 hsa-miR-4446-5p hsa-miR-4448 hsa-miR-4458 hsa-miR-4462
hsa-miR-4467 hsa-miR-4469 hsa-miR-4480 hsa-miR-4481 hsa-miR-4482-3p hsa-miR-4489 hsa-miR-4492 hsa-miR-4498 hsa-miR-449a hsa-miR-449b-5p hsa-miR-4500 hsa-miR-4506 hsa-miR-4507 hsa-miR-450b-5p hsa-miR-4514 hsa-miR-452-5p hsa-miR-4524a-5p hsa-miR-4524b-5p hsa-miR-4537 hsa-miR-455-3p hsa-miR-4644 hsa-miR-4651 hsa-miR-4653-5p hsa-miR-4656 hsa-miR-4659a-5p
hsa-miR-4659b-5p hsa-miR-4662a-5p hsa-miR-4664-5p hsa-miR-4667-3p hsa-miR-4667-5p hsa-miR-4668-3p hsa-miR-4671-5p hsa-miR-4675 hsa-miR-4676-3p hsa-miR-4677-5p hsa-miR-4692 hsa-miR-4693-3p hsa-miR-4695-3p hsa-miR-4698 hsa-miR-4699-3p hsa-miR-4700-5p hsa-miR-4701-5p hsa-miR-4708-3p hsa-miR-4710 hsa-miR-4716-3p hsa-miR-4716-5p hsa-miR-4722-3p hsa-miR-4723-3p hsa-miR-4723-5p hsa-miR-4725-3p
hsa-miR-4726-3p hsa-miR-4732-3p hsa-miR-4741 hsa-miR-4742-5p hsa-miR-4745-5p hsa-miR-4747-5p hsa-miR-4752 hsa-miR-4753-3p hsa-miR-4755-3p hsa-miR-4755-5p hsa-miR-4758-3p hsa-miR-4763-3p hsa-miR-4766-5p hsa-miR-4767 hsa-miR-4768-5p hsa-miR-4777-5p hsa-miR-4779 hsa-miR-4781-3p hsa-miR-4800-5p hsa-miR-483-5p hsa-miR-484 hsa-miR-486-3p hsa-miR-495-3p hsa-miR-497-5p hsa-miR-498-5p
hsa-miR-5001-5p hsa-miR-5002-3p hsa-miR-5002-5p hsa-miR-5006-3p hsa-miR-500b-5p hsa-miR-501-5p hsa-miR-502-5p hsa-miR-503-5p hsa-miR-507 hsa-miR-5093 hsa-miR-5100 hsa-miR-511-5p hsa-miR-513a-3p hsa-miR-513c-3p hsa-miR-514a-3p hsa-miR-514b-3p hsa-miR-517-5p hsa-miR-5196-5p hsa-miR-519d-3p hsa-miR-520a-5p hsa-miR-520g-3p hsa-miR-520h hsa-miR-521 hsa-miR-524-3p hsa-miR-525-3p
hsa-miR-525-5p hsa-miR-548aa hsa-miR-548ac hsa-miR-548ae-3p hsa-miR-548ah-3p hsa-miR-548aj-3p hsa-miR-548am-3p hsa-miR-548ao-3p hsa-miR-548ap-3p hsa-miR-548aq-3p hsa-miR-548at-3p hsa-miR-548ay-3p hsa-miR-548bb-3p hsa-miR-548c-3p hsa-miR-548d-3p hsa-miR-548h-3p hsa-miR-548j-3p hsa-miR-548l hsa-miR-548n hsa-miR-548s hsa-miR-548t-3p hsa-miR-548x-3p hsa-miR-548z hsa-miR-552-3p hsa-miR-557
hsa-miR-5571-3p hsa-miR-5571-5p hsa-miR-558 hsa-miR-5582-5p hsa-miR-5587-5p hsa-miR-5590-3p hsa-miR-564 hsa-miR-567 hsa-miR-568 hsa-miR-5680 hsa-miR-5688 hsa-miR-569 hsa-miR-5698 hsa-miR-5699-5p hsa-miR-5701 hsa-miR-574-5p hsa-miR-580-5p hsa-miR-584-3p hsa-miR-588 hsa-miR-590-3p hsa-miR-596 hsa-miR-605-5p hsa-miR-608 hsa-miR-6132 hsa-miR-6134
hsa-miR-616-5p hsa-miR-623 hsa-miR-627-3p hsa-miR-629-5p hsa-miR-633 hsa-miR-636 hsa-miR-646 hsa-miR-647 hsa-miR-6499-3p hsa-miR-6502-5p hsa-miR-6505-5p hsa-miR-6507-3p hsa-miR-6509-3p hsa-miR-651-3p hsa-miR-6515-3p hsa-miR-6516-5p hsa-miR-653-3p hsa-miR-655-3p hsa-miR-663a hsa-miR-670-5p hsa-miR-6715b-5p hsa-miR-6722-3p hsa-miR-6727-3p hsa-miR-6728-3p hsa-miR-6731-5p
hsa-miR-6734-3p hsa-miR-6737-5p hsa-miR-6739-3p hsa-miR-6740-3p hsa-miR-6740-5p hsa-miR-6742-5p hsa-miR-6747-3p hsa-miR-6747-5p hsa-miR-6749-3p hsa-miR-6754-3p hsa-miR-6754-5p hsa-miR-6756-5p hsa-miR-6758-5p hsa-miR-6760-3p hsa-miR-6760-5p hsa-miR-6762-5p hsa-miR-6764-5p hsa-miR-6766-5p hsa-miR-6769a-3p hsa-miR-6769b-3p hsa-miR-6770-5p hsa-miR-6771-3p hsa-miR-6772-3p hsa-miR-6778-3p hsa-miR-6778-5p
hsa-miR-6780b-5p hsa-miR-6781-5p hsa-miR-6784-5p hsa-miR-6787-5p hsa-miR-6792-5p hsa-miR-6793-3p hsa-miR-6793-5p hsa-miR-6794-5p hsa-miR-6796-3p hsa-miR-6799-5p hsa-miR-6801-5p hsa-miR-6802-3p hsa-miR-6804-5p hsa-miR-6808-5p hsa-miR-6809-3p hsa-miR-6812-5p hsa-miR-6814-3p hsa-miR-6816-5p hsa-miR-6817-3p hsa-miR-6818-5p hsa-miR-6819-5p hsa-miR-6820-5p hsa-miR-6822-3p hsa-miR-6825-5p hsa-miR-6829-5p
hsa-miR-6832-3p hsa-miR-6833-3p hsa-miR-6833-5p hsa-miR-6836-5p hsa-miR-6837-3p hsa-miR-6838-5p hsa-miR-6839-3p hsa-miR-6840-3p hsa-miR-6842-3p hsa-miR-6843-3p hsa-miR-6844 hsa-miR-6845-5p hsa-miR-6847-5p hsa-miR-6848-3p hsa-miR-6851-5p hsa-miR-6853-5p hsa-miR-6855-5p hsa-miR-6856-5p hsa-miR-6867-5p hsa-miR-6870-5p hsa-miR-6872-5p hsa-miR-6873-3p hsa-miR-6890-5p hsa-miR-6893-5p hsa-miR-7-1-3p
hsa-miR-7-2-3p hsa-miR-711 hsa-miR-7110-3p hsa-miR-7111-3p hsa-miR-7111-5p hsa-miR-7112-5p hsa-miR-7151-3p hsa-miR-7156-5p hsa-miR-7158-3p hsa-miR-7159-3p hsa-miR-744-5p hsa-miR-7515 hsa-miR-762 hsa-miR-7854-3p hsa-miR-7975 hsa-miR-8052 hsa-miR-8064 hsa-miR-8085 hsa-miR-8089 hsa-miR-8485 hsa-miR-873-5p hsa-miR-875-3p hsa-miR-877-5p hsa-miR-892c-3p hsa-miR-92a-3p
hsa-miR-92b-3p hsa-miR-93-5p hsa-miR-935 hsa-miR-936 hsa-miR-940 hsa-miR-943 hsa-miR-9500 hsa-miR-98-5p hsa-miR-99a-5p
